Organism: Canis lupus familiaris
Source: Gene Ontology annotations
Aspect: biological process
Evidence codes: IEA electronic annotation

Genes annotated directly (2):
- POU2F2 (POU class 2 homeobox 2): involved in, IEA
- SLC22A1 (solute carrier family 22 member 1): involved in, IEA

GO term: spermidine transmembrane transport
The process in which spermidine is transported across a membrane.
Identifier: GO:1903711
Parent terms: is a spermidine transport; is a polyamine transmembrane transport
